Organism: Homo sapiens
Source: GenCC gene-disease validity submissions

Genes (4):
- CSGALNACT1 (chondroitin sulfate N-acetylgalactosaminyltransferase 1): supportive (autosomal recessive, Orphanet) PMID:27599773 PMID:31325655
- FAM20B (FAM20B glycosaminoglycan xylosylkinase): limited (autosomal recessive, Franklin by Genoox) PMID:30847897; moderate (autosomal recessive, PanelApp Australia) PMID:22732358 PMID:27405802
- XYLT1 (xylosyltransferase 1): supportive (autosomal recessive, Orphanet) PMID:24581741
- CANT1 (calcium activated nucleotidase 1): supportive (autosomal recessive, Orphanet) PMID:22539336

Disease: Desbuquois dysplasia
Identifier: MONDO:0015426
